velocardiofacial syndrome
Caenorhabditis elegans, Alliance of Genome Resources disease annotations

A chromosomal deletion disease that has material basis in da 1.5- to 3.0-Mb hemizygous deletion of chromosome 22q11.2 and that is characterized by variable developmental problems and schizoid features. Haploinsufficiency of the TBX1 gene in particular is responsible for most of the physical malformations.

Identifier: DOID:12583
Synonyms: CHROMOSOME 22q11.2 DELETION SYNDROME; conotruncal anomaly face syndrome/velocardiofacial syndrome; deletion 22q11.2 syndrome; Shprintzen syndrome; Shprintzen VCF syndrome; VCFS
Parent terms: is a 22q11 Deletion Syndrome
Evidence codes: IEA electronic annotation; IMP mutant phenotype

Associated genes (8):
- mls-1 (T-box transcription factor mls-1): implicated via orthology, IEA based on TBX1 (Hsa), Tbx1 (Mmu)
- ced-2 (Cell death abnormality protein 2;SH3 domain-containing protein): implicated via orthology, IEA based on Crkl (Mmu)
- ess-2 (Splicing factor ESS-2): implicated, IMP PMID:25194163
- tbx-9 (T-box transcription factor tbx-9): implicated via orthology, IEA based on Tbx1 (Mmu)
- prkl-1 (LIM zinc-binding domain-containing protein): implicated via orthology, IEA based on Prickle1 (Mmu)
- ufd-1 (Ubiquitin fusion degradation protein 1 homolog): implicated, IMP PMID:26137170
- trpp-10 (Trafficking protein particle complex subunit 10;Trafficking protein particle complex subunit TRAPPC10/Trs130 N-terminal domain-containing protein): implicated via orthology, IEA based on Trappc10 (Mmu)
- mpk-1 (Mitogen-activated protein kinase mpk-1): implicated via orthology, IEA based on Mapk1 (Mmu)
